regulation of defense response to fungus
Arabidopsis thaliana, Gene Ontology annotations

Any process that modulates the frequency, rate or extent of defense response to fungus.

Identifier: GO:1900150
Synonyms: regulation of defence response to fungi; regulation of defence response to fungus; regulation of defense response to fungi
Parent terms: is a regulation of response to biotic stimulus; is a regulation of defense response; is a regulation of response to external stimulus
Regulates: regulates defense response to fungus
Child terms with annotated genes: regulation of antifungal innate immune response (2)
Aspect: biological process
Evidence codes: IBA biological aspect of ancestor; IEA electronic annotation; IEP expression pattern; IGI genetic interaction; IMP mutant phenotype

Genes annotated directly (32):
- ACD6 (ankyrin repeat family protein): involved in, IMP PMID:20520716
- AT2G22370 (mediator of RNA polymerase II transcription subunit): acts upstream of or within, IMP PMID:28441405 | involved in, IMP PMID:24451981
- AT2G28230 (TATA-binding related factor (TRF) of subunit 20 of Mediator complex): acts upstream of or within, IMP PMID:28441405
- AT2G38240 (2-oxoglutarate (2OG) and Fe(II)-dependent oxygenase superfamily protein): involved in, IMP PMID:28559313
- AT3G11180 (2-oxoglutarate (2OG) and Fe(II)-dependent oxygenase superfamily protein): involved in, IMP PMID:28559313; IEA
- AT3G28450 (Leucine-rich repeat protein kinase family protein): involved in, IMP PMID:24388849; IBA
- AT5G05190 (hypothetical protein (DUF3133)): involved in, IEP PMID:25747881; IEA
- AT5G05600 (2-oxoglutarate (2OG) and Fe(II)-dependent oxygenase superfamily protein): involved in, IMP PMID:28559313; IEA
- AT5G18610 (Protein kinase superfamily protein): involved in, IMP PMID:24750441
- AT5G44585 (uncharacterized protein): acts upstream of or within, IMP PMID:30715439
- EDR1 (Protein kinase superfamily protein): involved in, IMP PMID:11114160; IMP PMID:21605210
- EDR2 (ENHANCED DISEASE RESISTANCE 2): involved in, IMP PMID:16212604; IMP PMID:17612410
- EPS1 (HXXXD-type acyl-transferase family protein): involved in, IMP PMID:19036031
- EXO70B2 (exocyst subunit exo70 family protein B2): involved in, IMP PMID:21199889; IMP PMID:23170036
- IOS1 (Leucine-rich repeat protein kinase family protein): involved in, IMP PMID:25274985
- JRG21 (jasmonate-regulated gene 21): involved in, IMP PMID:28559313; IEA
- LBD20 (LOB domain-containing protein 20): acts upstream of or within, IMP PMID:22786889
- MAP3KA (mitogen-activated protein kinase kinase kinase 3): acts upstream of or within, IGI with MAPKKK5 PMID:29871986
- MAPKKK5 (mitogen-activated protein kinase kinase kinase 5): acts upstream of or within, IGI with MAP3KA PMID:29871986
- MYBR1 (myb domain protein r1): involved in, IMP PMID:23067202
- PCC1 (pathogen and circadian controlled 1): involved in, IMP PMID:23833195
- RCF3 (RNA-binding KH domain-containing protein): acts upstream of or within, IMP PMID:25985302
- RIN1 (P-loop containing nucleoside triphosphate hydrolases superfamily protein): acts upstream of or within, IMP PMID:12062092
- RLP42 (receptor like protein 42): involved in, IMP PMID:24259685
- SAG21 (senescence-associated gene 21): involved in, IMP PMID:21736589
- SGT1A (phosphatase-like protein): involved in, IMP PMID:16619029; IEA
- SGT1B (phosphatase-like protein): involved in, IMP PMID:12034892; IEA
- SYD (P-loop containing nucleoside triphosphate hydrolases superfamily protein): involved in, IMP PMID:19079584
- SYP42 (syntaxin of plants 42): acts upstream of or within, IGI with SYP43 PMID:22307646
- UMAMIT36 (nodulin MtN21 /EamA-like transporter family protein): acts upstream of or within, IMP PMID:26484750
- WRKY4 (WRKY DNA-binding protein 4): involved in, IMP PMID:18570649
- YY1 (zinc finger (C2H2 type) family protein): involved in, IMP PMID:24451981

Genes annotated directly: involved in, IEA (6):
AT1G01440, AT2G46380, AT3G56410, AT3G61670, AT4G01090, AT4G16380

Genes annotated directly: involved in, IBA (22):
AT4G22730, AT1G56140, MEE62, AT3G46355, AT1G29730, AT5G51560, AT2G45340, AT1G56145, AT1G56130, AT1G29720, AT2G02780, RKF1, AT5G37450, AT1G53430, AT1G53420, AT2G24230, AT1G27190, AT3G46410, AT1G14390, AT5G58150, AT1G53440, AT3G14840

Further genes annotated to more specific terms (2):
AT3G01310, TMM
